Transcription factor: SIM2 (SIM bHLH transcription factor 2)
Species: Homo sapiens
Database: ChEA3 tissue library, muscle
Content: genes co-expressed with the factor in samples of this tissue

Co-expressed genes (300):
LIPG, CLDN14, SLAMF9, RP11-104C4.4, CROT, FBXL21P, RUSC2, MEOX1, BMP6, SERPINE4P, SIX1, SYNPO, DNAJB6, HIF1AN, PIK3CB, PI16, MYCT1, DNASE1L1, MLXIP, SDHC, NRDC, HOXC10, VAPB, MED14, GYS1,
DOP1B, AGPAT3, NXPE3, PARVB, SEMA6C, OR4F1P, CACNG1, MYORG, CHRNA10, LBX1, YWHAG, SPDYE3, ART1, LLFOS-48D6.2, NUDT19, SPRYD7, SGCA, CMBL, NFATC1, PMEPA1, KCNA7, STAC3, RP11-629P16.1, SLAIN2, TPM2,
ATP2B2, TBX1, TRIM7, DYRK1B, ARMH3, JPH1, SIRT2, UBE3C, NKAIN1, SRRD, TLE1, KLHL38, ADSS1, PPP3R1, CACNG6, LRRC20, MEF2D, GPRC5B, ASB15, ZNF341, BIN1, TMEM108, FHL3, FXN, TXNRD2,
TMEM233, FHOD1, PRKAR2A, TMOD4, PLA2G4F, MN1, PPP3CB, KLHL33, MAPT, CD38, ASB16, GRB10, ASB10, PDE4A, RBFOX1, PFKFB1, NFIC, CHRNB1, HOXC9, RAB10, SYPL2, NEURL1, FYCO1, COX6A2, TMEM143,
PHKG1, RTN2, ARX, TADA2B, CACNB1, UBE3B, SCN4A, EHBP1L1, IPO13, UBE2D4, SH2B2, CLCN1, KCNT1, CNKSR1, SCN1B, ALDH5A1, PROB1, KCNJ12, NFE2L1, MYOZ3, RNF157, COQ8A, JSRP1, RP11-313M3.1, LRRC14B,
CARNS1, UBE2G1, TMEM38A, ANKRD23, CCDC9B, PKNOX2, MYLK2, PPM1J, TMEM52, RPL3L, STIM1, RGMA, LMOD3, RP11-550F7.1, TOB1, PYGM, SEC14L1, FNDC5, GPR157, ZNRF1, CDNF, DBNDD1, CACNG8, C10orf71, KSR1,
CACNA2D3, SRPK3, HOXA10, PPP1R1A, CLIC5, STK25, WDR62, KCNS3, TM6SF1, RASA4, FAM50B, LDHD, NOS1, HJV, PPIP5K1, CYB5R1, EIF4E3, DDO, ASB8, TSPAN7, ATP2A1, PLPP7, ALDH1L1, RPUSD4, MBP,
IMPA2, DMTN, GAMT, AGMAT, PRKAG3, PLCD4, GIMAP1, MAPK12, MAOB, ASB4, CTDNEP1, DVL1, CIROZ, TNNC2, TAB3, LMO1, EN1, CEBPZOS, NOP9, PAPPA, CACNA1S, GPT2, RP11-288C17.1, DUSP26, CAMK2B,
FEM1A, VSIG10, SHISA4, TEF, KCNJ11, KLHL27, DCAF6, B4GALT5, KBTBD13, KBTBD12, TAPT1, CBX7, COL4A4, CPEB3, DIP2C, RP11-702F3.2, PEBP4, ST3GAL3, NOL3, P2RX6, KPNA3, FAM220A, SLC25A30, CNNM4, DUSP28,
SMTNL1, CEP104, UBAC1, BHLHE41, OR52K3P, DUSP29, MYBPC2, ZNF784, PGM1, ANK1, GID4, GOT2, ZBTB18, CNGA1, TEAD4, RORC, TSPYL1, PSTPIP2, C19orf47, PRKCQ, VPS4A, FAM120A, ARHGEF37, UBE2D1, ILRUN,
SGK1, AVPR2, AMPD1, CAB39, SLC2A5, HSPA2, CAMK2A, BTBD6, MYOZ1, NXPE2, CNOT6LP1, DENND4B, PERM1, SNRNP35, ACADVL, EIF3J, AKAP1, RNF123, PGPEP1L, ADHFE1, PTGR2, TNNI2, ATP1A2, POU6F1, SNX20,
CHAF1B, RP4-576H24.4, UCP3, YIPF7, SEMA4D, TCEA3, CASTOR3P, TRIM54, ASB12, RASA4B, MAMSTR, MYH2, DUSP13B, FAM78B, MSRB1, PTPN3, LRRC2, WWP1, RXRA, PHYH, MYL11, CALCOCO2, PADI2, ST6GALNAC2, LINGO4
